# exoribonuclease II activity

Organism: Macaca mulatta
Source: Gene Ontology annotations
Aspect: molecular function
Evidence codes: IEA electronic annotation

Catalysis of the reaction: RNA + H2O = 5'-phosphomononucleotides. Cleaves RNA in the 3' to 5' direction.

Genes annotated directly (3):
- DIS3L (DIS3 like exosome 3'-5' exoribonuclease): enables, IEA
- ERI1 (exoribonuclease 1): enables, IEA
- HELZ2 (helicase with zinc finger 2): enables, IEA

Identifier: GO:0008859
Synonyms: RNase II activity
Parent terms: is a 3'-5'-RNA exonuclease activity
